microRNA set: secretory granule (GO:0030141)
Species: Mus musculus
Database: miEAA, GO Annotations indirect mature

microRNAs (161):
mmu-let-7b-5p mmu-let-7d-5p mmu-let-7e-5p mmu-miR-106a-5p mmu-miR-10a-5p mmu-miR-10b-5p mmu-miR-1191a mmu-miR-1192 mmu-miR-1195 mmu-miR-1199-5p mmu-miR-122-5p mmu-miR-124-3p mmu-miR-125b-5p mmu-miR-126a-3p mmu-miR-128-3p mmu-miR-129-5p mmu-miR-1298-5p mmu-miR-1306-5p mmu-miR-130b-3p mmu-miR-133a-3p mmu-miR-135a-5p mmu-miR-135b-5p mmu-miR-136-5p mmu-miR-139-5p mmu-miR-141-3p
mmu-miR-143-3p mmu-miR-145a-5p mmu-miR-146a-5p mmu-miR-148a-3p mmu-miR-148b-3p mmu-miR-149-5p mmu-miR-150-5p mmu-miR-152-3p mmu-miR-15a-5p mmu-miR-16-5p mmu-miR-17-3p mmu-miR-17-5p mmu-miR-181a-5p mmu-miR-181b-5p mmu-miR-185-5p mmu-miR-1896 mmu-miR-190a-5p mmu-miR-1933-3p mmu-miR-194-5p mmu-miR-1958 mmu-miR-1960 mmu-miR-199a-5p mmu-miR-19a-3p mmu-miR-19b-3p mmu-miR-1a-3p
mmu-miR-1b-5p mmu-miR-200a-3p mmu-miR-205-5p mmu-miR-206-3p mmu-miR-20a-5p mmu-miR-20b-5p mmu-miR-210-3p mmu-miR-2136 mmu-miR-23a-3p mmu-miR-23b-3p mmu-miR-24-3p mmu-miR-26a-5p mmu-miR-290a-5p mmu-miR-291a-5p mmu-miR-291b-5p mmu-miR-292a-5p mmu-miR-296-3p mmu-miR-297a-5p mmu-miR-297b-5p mmu-miR-297c-5p mmu-miR-298-5p mmu-miR-29a-3p mmu-miR-29b-2-5p mmu-miR-29b-3p mmu-miR-301b-3p
mmu-miR-3062-5p mmu-miR-3065-5p mmu-miR-3066-5p mmu-miR-3069-5p mmu-miR-3074-2-3p mmu-miR-3082-5p mmu-miR-3087-3p mmu-miR-3089-5p mmu-miR-3097-3p mmu-miR-3099-3p mmu-miR-30a-5p mmu-miR-30d-5p mmu-miR-31-5p mmu-miR-3103-3p mmu-miR-3110-5p mmu-miR-324-3p mmu-miR-329-3p mmu-miR-330-5p mmu-miR-335-3p mmu-miR-339-3p mmu-miR-339-5p mmu-miR-340-5p mmu-miR-343 mmu-miR-3470a mmu-miR-3470b
mmu-miR-3473a mmu-miR-3473c mmu-miR-34a-5p mmu-miR-34b-5p mmu-miR-34c-5p mmu-miR-351-5p mmu-miR-362-3p mmu-miR-362-5p mmu-miR-363-5p mmu-miR-381-3p mmu-miR-434-3p mmu-miR-452-5p mmu-miR-453 mmu-miR-466b-3p mmu-miR-466c-3p mmu-miR-466d-5p mmu-miR-466f mmu-miR-466f-3p mmu-miR-466f-5p mmu-miR-466h-5p mmu-miR-466i-3p mmu-miR-466i-5p mmu-miR-466j mmu-miR-466k mmu-miR-466l-5p
mmu-miR-466m-3p mmu-miR-466m-5p mmu-miR-466n-3p mmu-miR-466n-5p mmu-miR-466o-3p mmu-miR-466p-3p mmu-miR-466q mmu-miR-488-3p mmu-miR-494-3p mmu-miR-495-3p mmu-miR-499-5p mmu-miR-5101 mmu-miR-511-3p mmu-miR-5125 mmu-miR-5134-5p mmu-miR-5135 mmu-miR-539-3p mmu-miR-543-3p mmu-miR-665-3p mmu-miR-669m-5p mmu-miR-706 mmu-miR-709 mmu-miR-712-5p mmu-miR-717 mmu-miR-741-3p
mmu-miR-743b-5p mmu-miR-758-3p mmu-miR-759 mmu-miR-7a-5p mmu-miR-7b-5p mmu-miR-804 mmu-miR-876-5p mmu-miR-881-3p mmu-miR-882 mmu-miR-9-5p mmu-miR-93-5p
